# PMC2896697-425939.f1.xls-UP-hsa-miR-1975

Organism: Homo sapiens
Source: Enrichr library Rummagene signatures
Set type: gene sets mined from supplementary tables of open-access papers
Resource: https://rummagene.com/

Labelled up (150):
- ADARB1 (adenosine deaminase RNA specific B1)
- ADARB2 (adenosine deaminase RNA specific B2 (inactive))
- ADCY1 (adenylate cyclase 1)
- AFF2 (ALF transcription elongation factor 2)
- AKT2 (AKT serine/threonine kinase 2)
- AMER1 (APC membrane recruitment protein 1)
- APC2 (APC regulator of Wnt signaling pathway 2)
- ARF3 (ARF GTPase 3)
- ARFGAP1 (ARF GTPase activating protein 1)
- ASPNAT (aspartate N-acetyltransferase)
- ATF6B (activating transcription factor 6 beta)
- ATP8A2 (ATPase phospholipid transporting 8A2)
- ATP9A (ATPase phospholipid transporting 9A)
- BAHD1 (bromo adjacent homology domain containing 1)
- BBS5 (Bardet-Biedl syndrome 5)
- BLTP3A (bridge-like lipid transfer protein family member 3A)
- BRAT1 (BRCA1 associated ATM activator 1)
- CABP7 (calcium binding protein 7)
- CACNA1C (calcium voltage-gated channel subunit alpha1 C)
- CACNA1I (calcium voltage-gated channel subunit alpha1 I)
- CADM4 (cell adhesion molecule 4)
- CBX7 (chromobox 7)
- CCDC57 (coiled-coil domain containing 57)
- CCDC78 (coiled-coil domain containing 78)
- CCDC9B (coiled-coil domain containing 9B)
- CELF3 (CUGBP Elav-like family member 3)
- CHRNA4 (cholinergic receptor nicotinic alpha 4 subunit)
- CTIF (cap binding complex dependent translation initiation factor)
- CYP2E1 (cytochrome P450 family 2 subfamily E member 1)
- DAG1 (dystroglycan 1)
- DGKQ (diacylglycerol kinase theta)
- DHX33 (DEAH-box helicase 33)
- DUSP3 (dual specificity phosphatase 3)
- EEPD1 (endonuclease/exonuclease/phosphatase family domain containing 1)
- EMC10 (ER membrane protein complex subunit 10)
- EME2 (essential meiotic structure-specific endonuclease subunit 2)
- ENGASE (endo-beta-N-acetylglucosaminidase)
- ENTREP2 (endosomal transmembrane epsin interactor 2)
- ERF (ETS2 repressor factor)
- ESS2 (ess-2 spliceosome associated protein)
- EXOC3L1 (exocyst complex component 3 like 1)
- EYA3 (EYA transcriptional coactivator and phosphatase 3)
- FAM120C (family with sequence similarity 120 member C)
- FAM168B (family with sequence similarity 168 member B)
- FAM53B (family with sequence similarity 53 member B)
- FBXL19 (F-box and leucine rich repeat protein 19)
- FOXK1 (forkhead box K1)
- FRMD4A (FERM domain containing 4A)
- FZR1 (fizzy and cell division cycle 20 related 1)
- GAB2 (GRB2 associated binding protein 2)
- GAB4 (GRB2 associated binding protein family member 4)
- GABRQ (gamma-aminobutyric acid type A receptor subunit theta)
- GALNT10 (polypeptide N-acetylgalactosaminyltransferase 10)
- GOSR1 (golgi SNAP receptor complex member 1)
- GPR173 (G protein-coupled receptor 173)
- GRWD1 (glutamate rich WD repeat containing 1)
- HEMK1 (HemK methyltransferase 1, mitochondrial release factors N(5)-glutamine)
- HIC2 (HIC ZBTB transcriptional repressor 2)
- HS1BP3 (HCLS1 binding protein 3)
- IGF2BP1 (insulin like growth factor 2 mRNA binding protein 1)
- IGFBP5 (insulin like growth factor binding protein 5)
- IGLON5 (IgLON family member 5)
- INS (insulin)
- IQSEC3 (IQ motif and Sec7 domain ArfGEF 3)
- KCNK5 (potassium two pore domain channel subfamily K member 5)
- KIAA0513 (KIAA0513)
- KIAA0930 (KIAA0930)
- KIF13B (kinesin family member 13B)
- KIF1A (kinesin family member 1A)
- KIF26A (kinesin family member 26A)
- KIRREL1 (kirre like nephrin family adhesion molecule 1)
- KLF13 (KLF transcription factor 13)
- KLF16 (KLF transcription factor 16)
- KREMEN1 (kringle containing transmembrane protein 1)
- LAMP1 (lysosome associated membrane protein 1)
- LDLRAD2 (low density lipoprotein receptor class A domain containing 2)
- LHFPL4 (LHFPL tetraspan subfamily member 4)
- LIF (LIF interleukin 6 family cytokine)
- LONRF2 (LON peptidase N-terminal domain and ring finger 2)
- LPIN3 (lipin 3)
- LRRC4 (leucine rich repeat containing 4)
- MAML1 (mastermind like transcriptional coactivator 1)
- MAP2 (microtubule associated protein 2)
- MAP2K7 (mitogen-activated protein kinase kinase 7)
- MAPT (microtubule associated protein tau)
- MEF2D (myocyte enhancer factor 2D)
- MGAT3 (beta-1,4-mannosyl-glycoprotein 4-beta-N-acetylglucosaminyltransferase)
- MKNK2 (MAPK interacting serine/threonine kinase 2)
- MTCL2 (microtubule crosslinking factor 2)
- MTERF4 (mitochondrial transcription termination factor 4)
- NACC1 (nucleus accumbens associated 1)
- NALF2 (NALCN channel auxiliary factor 2)
- NDST1 (N-deacetylase and N-sulfotransferase 1)
- NTRK3 (neurotrophic receptor tyrosine kinase 3)
- OSBPL5 (oxysterol binding protein like 5)
- PDE1C (phosphodiesterase 1C)
- PGGHG (protein-glucosylgalactosylhydroxylysine glucosidase)
- PGPEP1 (pyroglutamyl-peptidase I)
- PIGQ (phosphatidylinositol glycan anchor biosynthesis class Q)
- PIM1 (Pim-1 proto-oncogene, serine/threonine kinase)
- POFUT2 (protein O-fucosyltransferase 2)
- POLR2C (RNA polymerase II subunit C)
- POU2F1 (POU class 2 homeobox 1)
- POU4F1 (POU class 4 homeobox 1)
- PPP6R2 (protein phosphatase 6 regulatory subunit 2)
- PRDM7 (PR/SET domain 7)
- PRDM9 (PR/SET domain 9)
- RAB11FIP4 (RAB11 family interacting protein 4)
- RAB35 (RAB35, member RAS oncogene family)
- REPS2 (RALBP1 associated Eps domain containing 2)
- RIMS3 (regulating synaptic membrane exocytosis 3)
- RND1 (Rho family GTPase 1)
- RTF1 (RTF1 homolog, Paf1/RNA polymerase II complex component)
- SAMD5 (sterile alpha motif domain containing 5)
- SAPCD2 (suppressor APC domain containing 2)
- SARM1 (sterile alpha and TIR motif containing 1)
- SCN4B (sodium voltage-gated channel beta subunit 4)
- SDC3 (syndecan 3)
- SEPTIN9 (septin 9)
- SLC6A17 (solute carrier family 6 member 17)
- SLC7A1 (solute carrier family 7 member 1)
- SLC7A6 (solute carrier family 7 member 6)
- SPOCK2 (SPARC (osteonectin), cwcv and kazal like domains proteoglycan 2)
- ST3GAL4 (ST3 beta-galactoside alpha-2,3-sialyltransferase 4)
- ST6GALNAC6 (ST6 N-acetylgalactosaminide alpha-2,6-sialyltransferase 6)
- STC2 (stanniocalcin 2)
- SUN2 (Sad1 and UNC84 domain containing 2)
- SYNPO (synaptopodin)
- SYPL2 (synaptophysin like 2)
- THRA (thyroid hormone receptor alpha)
- TIFAB (TIFA inhibitor)
- TMC6 (transmembrane channel like 6)
- TMEM179 (transmembrane protein 179)
- TOLLIP (toll interacting protein)
- TOR4A (torsin family 4 member A)
- TPPP (tubulin polymerization promoting protein)
- TRAM2 (translocation associated membrane protein 2)
- TSPAN9 (tetraspanin 9)
- UBTF (upstream binding transcription factor)
- URB1 (URB1 ribosome biogenesis factor)
- USP12 (ubiquitin specific peptidase 12)
- USP36 (ubiquitin specific peptidase 36)
- VAMP2 (vesicle associated membrane protein 2)
- VANGL1 (VANGL planar cell polarity protein 1)
- VASH1 (vasohibin 1)
- VGLL3 (vestigial like family member 3)
- XYLT1 (xylosyltransferase 1)
- ZFYVE26 (zinc finger FYVE-type containing 26)
- ZMIZ2 (zinc finger MIZ-type containing 2)
- ZNF445 (zinc finger protein 445)

Study: PMC2896697
